Organism: Homo sapiens
Source: Enrichr library DSigDB
Set type: genes related to a drug: targets, kinase assay hits, perturbation signatures and literature links
Resource: http://tanlab.ucdenver.edu/DSigDB/DSigDBv1.0/

Genes (28):
HTT, SPARC, TNNI3, GRIN2D, TNNT2, NDOR1, CASP3, DDR2, APP, ATP8A2, SLC25A20, BDNF-AS, AATF, BORA, CYP2C8, MTR, SOD1, GRM5, IL6, GRIN2B, TAS2R62P, ACHE, ROS1, TNNC1, RHO,
BBS9, GRIN2A, CYREN

Gene set: MEMANTINE HYDROCHLORIDE BOSS
